# Autosomal Recessive Parkinsonism

Organism: Homo sapiens
Source: Enrichr library DisGeNET
Set type: genes associated with a disease
Resource: https://www.disgenet.org

Genes (33):
PRKN LRRK2 DRD2 PRKCD PDYN VPS13C HTRA2 PARP1 SYNJ1 DDC POLG PRKRA UBE2S GDNF PRL GSR MAPT ATP13A2 ALDH1A1 PARK7 PTEN NGF SLC30A10 KARS1 TH
PINK1 UBE2K ATP1A3 SNCA SLC18A2 DCTN1 ALDH1A2 GBA1
